wobble position uridine ribose methylation
Pseudomonas aeruginosa PAO1, Gene Ontology annotations

The process in which the ribose of uridine at position 34 in the anticodon of a tRNA is post-transcriptionally methylated at the 2'-O position.

Identifier: GO:0002132
Parent terms: is a wobble position ribose methylation
Aspect: biological process
Evidence codes: IBA biological aspect of ancestor

Genes annotated directly (1):
- PA5127 (rRNA methylase): involved in, IBA
